# Ovarian Cancer

Organism: Homo sapiens
Source: Harmonizome dataset DisGeNET Gene-Disease Associations
Set type: disease
Association: gene-disease associations curated from genetic association studies
Measurement: genetic association by data aggregation from genome-wide association and other genetic association studies

A female reproductive organ cancer that is located_in the ovary. (Human Disease Ontology, DOID_2394)

Genes (9):
- ABCB1 (ATP binding cassette subfamily B member 1)
- ARHGAP24 (Rho GTPase activating protein 24)
- BRCA2 (BRCA2 DNA repair associated)
- CTSD (cathepsin D)
- HGF (hepatocyte growth factor)
- ITGA5 (integrin subunit alpha 5)
- NME1 (NME/NM23 nucleoside diphosphate kinase 1)
- TP53 (tumor protein p53)
- TP73 (tumor protein p73)

Link: https://www.disgenet.org/browser/0/1/0/C2675522
